# Mapk8 (mitogen-activated protein kinase 8)

Organism: Mus musculus
Source: ChIP-Atlas target genes
Method: ChIP-seq peaks within 1 kb of the transcription start site, averaged over public experiments; at most 1,000 genes are listed

Genes ranked by mean peak score (1000):
Tepsin, Ndufaf8, Tom1, Gm5165, Abhd2, Rfx1, Sp2, Rab5b, G3bp1, Osbp, Sharpin, Maf1, Flad1, Evi5l, Atp5f1b, Nlk, Gm51425, Zfp687, Gatad2a, Nfatc2ip, Ap2a1, Pwwp2a, Cic, Cyth2, Dnm2,
Eif2ak3, Sp1, Hnrnpl, Pabpn1, Zswim3, Acot8, Hnrnpc, Paip2b, Slc39a3, Camta1, Hbp1, Fbh1, Ankrd16, Traf2, Slc25a25, Glrx5, Tomm40, Khsrp, Lrch4, Prkaca, Zfyve21, Xrcc3, Ankrd54, Rnf5, Katnb1,
Zmym5, Cnot3, Kmt5c, Gm6712, Zswim4, Zmym2, Arrdc4, Opa3, Dcaf7, Atp5f1e, Ngdn, Stip1, Rab11b, Ankhd1, Canx, Srm, Ogfod1, Nudt21, Zbtb3, Crebzf, Zfp960, Elmo2, Csnk1d, Akap8l, Inip,
Rab40c, Cdk2ap2, Mis12, Derl2, Nudt2, Kif24, Tom1l2, Drc3, Copz1, Slc25a28, Stt3a, Dcun1d4, Tcerg1, Ppp6r3, Ung, Tedc1, Tmem60, Phtf2, Trim45, Rab4b, Tprg1l, Chlsn, Ube2c, Dcaf15, Ensa,
Tmbim6, Nxt1, Ttbk2, Kat6b, Nol6, Ppm1b, Herc2, Gpr108, Kansl2, Nfe2l1, Ruvbl2, Gys1, Jpt2, Zfp654, Ska2, Prr11, Cggbp1, Actb, Zfp574, Spsb3, Nubp2, Elavl1, Tnrc6b, Zcchc14, Glcci1,
Tmem97, Cnot1, Fdft1, Dgcr8, Jup, Frmd5, Anp32e, Arf2, Dynlt2a2, Dynlt2a3, Zfp691, Sun1, Slc25a42, Fryl, Tdrkh, Anp32a, Rrbp1, Trappc11, Rwdd4a, Cep68, Hip1, Tmx2, Med19, Tcte3, Cct4,
Cdk5rap3, Plag1, Zfp143, Gbf1, Crebrf, Myh10, Zfp68, Sap30l, Kank3, Ermardl2, Rpn2, Mroh8, Ptbp1, Ccdc61, Tpcn1, Drc10, Psma5, Ermardl1, Ubald1, Bcas3, Bmal1, Pradc1, Cct7, Gltp, Hint2,
Coa4, Ist1, Swsap1, Nucb2, Ermard, Kctd9, Cdca2, Rogdi, Rab22a, Gtpbp1, Mon1b, Akr1e1, Vcp, Rcl1, Tbcb, Polr2i, Tubb4b, Dnajb5, Rcor1, Zfp869, Atp5mc1, Got1, Hmgcs1, Rassf7, Pgd,
Chchd3, Ift27, Marchf3, Npc2, Isca2, Maco1, Acap2, Samd4b, Dynll1, Sfpq, Pank2, Mvk, Mmab, Golph3l, Stk11, Mxd1, Rnf26, Cyb5a, Hnrnpr, Hdac4, Srpra, Foxred1, Gatad2b, Asmt, Get4,
Efnb2, Sdhaf1, Kpnb1, Recql, Golt1b, Rab3a, Spag7, Fkbp8, Zranb3, R3hdm1, Mtor, Ankzf1, Ubxn6, Hdgfl2, Fam76b, Cep57, Ypel2, Ccdc85c, Ndufs8, Fam76a, Yju2b, Ehbp1, Gmfg, Fmnl3, Rbm15,
Ankrd39, Slc68a2, Cdr2, Mboat2, Asph, Rps7, Pigm, Alkbh6, Ap3m2, Klhl25, Coq7, Cfap20, Eif5, Usp22, Kctd2, Atp5pd, Rpusd1, Orc2, Chtf18, Fyco1, Cnpy3, Kdm4b, Actr1a, Actg1, Abca7,
Aktip, Grk6, Tmem170, Map3k3, Gna12, Rps3a1, Pdia6, Cnnm2, Frem2, Cttnbp2nl, Rpl7a, Med22, Gng7, Cry2, Slc41a1, Slc38a10, Fam20b, Nsmce1, Actn1, Sptlc2, Rbm27, Pin1, Rpl27, Sin3a, Sel1l,
Tcf19, Cchcr1, Mpzl1, H2az2, 6430571L13Rik, Dolpp1, Uvrag, Xpo1, Hspa5, Sphk2, Rpl18, Usf3, Sertad2, Prex1, Dusp10, 1700056E22Rik, Zfp386, Tbc1d10b, Mylpf, Ltn1, Wdr1, Txndc16, Gpr137c, Hsd17b12, Jpt1,
Mtmr4, Gls, Msmo1, Tfcp2, Tprn, Lsm4, Pdk2, Chchd2, Wbp1l, Rbm39, Dnpep, Cdkn3, Mpv17l2, Maea, Rtraf, Slf2, Hinfp, Frg1, Cblb, Eif4a1, Arhgap33, Kansl1, Klf10, Zfpm1, Trappc6a,
Bloc1s3, Srgap2, Fam72a, Cep192, Mllt1, Leprot, Ip6k1, Cenpu, Zfp120, Rpl9, Lias, Ddost, Etv5, Stk40, Psph, Cct6a, Tctn2, Zbtb40, Cep131, Ddx39b, Mprip, Lamp1, Cenph, Rpl31, Qtgal,
Atf7, Nr2c2, Nap1l4, Aph1c, Rassf8, Fbxo48, Cish, Pan2, Ppil4, Spryd3, Mrtfa, Zbtb18, Lca5, Ccnl2, Dcp1a, Gnaz, Hnrnpa1, Cbx5, Cops8, Pxmp4, Lix1l, Mrpl37, Cyb5rl, Kmt5a, Zfp97,
Rpl11, Rps15, Drg2, Prmt5, Fyn, Arid4a, Sik1, Lgmn, Rnps1, Per2, Rfx2, Rpl29, Zbtb5, Rpl17, Megf9, Rspry1, Psme3ip1, Zfp850, Klhl20, Rps14, Dcaf11, Rps19, Msantd4, Top2a, Rpl34-ps1,
Rpl34, Selenoi, Kif1b, Ppp2r1a, Arhgef10, Vps26b, Uchl5, Ro60, Ncapd3, Klhdc10, Ppp1r35, Hook1, Bsdc1, Umad1, Tmem160, Rpa3, Rps2, Elac2, Clptm1l, Onecut2, Spring1, Rnft2, Kat7, Cep152, Cenpf,
Leng1, Rps15a, Naa35, Rnd1, Nf2, Rpl26, Oaz1, Polr2m, Rps17, Mthfd1, Pdp2, Wdr77, Rpl23, Atp5pb, P4hb, Mospd3, Cox19, Adrm1, Zfp961, Oip5, Nusap1, Mrpl44, Zfp968, Zfp967, Zfp966,
Mcm3, Cdk12, Ss18l2, Mrps14, Rpl8, Rpl18a, Dpp3, Traf7, Rpl38, Arhgap19, Trp53rkb, Ap1g1, Edem3, Ubald2, Rpl36, Osbpl2, Otub2, Bcl2l1, Glce, Kctd5, Ercc1, Sarnp, Ormdl2, Aars1, Appl1,
Pcx, Gsk3b, Dad1, Abhd4, Hsf2, Med30, Mcm5, Me2, Cops3, Ppp4r3b, Mrpl30, Mitd1, Itsn1, Cryzl1, Rps10, Calcoco1, Myh9, Fam227b, Dtwd1, Dazap2, Hltf, Pigyl, Ankrd50, Lamtor4, Emc2,
Rack1, Ttc41, Hsp90b1, Sik3, Pafah1b2, Haspin, Atp5mc3, Rtn4, Setd5, Rbm4, Hspa2, Eif5a2, Mob4, Pcyox1l, Snx29, Magi3, Zdhhc24, Snrpc, Pofut2, Sack1d, Eif4g3, Actn3, Marchf2, Snx32, Cnnm3,
Mtg1, Trip4, Scai, Csnk1g1, Ddx24, Nemp1, Cyp2u1, Dmap1, Aplp2, Foxo1, Hmgn1, Ypel5, Arl13b, Rpe, Cct8, Os9, Lman2, Stxbp4, Miga2, Cox11, Bod1l, Psmd11, Sars2, Pcgf1, Mrps12,
Mfap3l, Calr, Hykk, Dyrk1a, Srfbp1, Zfp367, Slc46a3, Prdm4, Sec23a, Mterf2, Ficd, Fam117a, Psmb2, Ift46, Elavl2, Dpy19l3, Kdm3a, Bin3, Rab8a, Psmd3, Xtbd1, Vcl, Ssbp1, Slc30a1, Rpl13,
Mtmr9, Snrpb, Mroh1, Fbxw7, Mettl25, Ddx18, Ccdc59, Tmem9, Axin2, Rpl36al, Mgat2, Zfp973, Ttf2, Ghitm, Wdr70, Sap130, Rpl5, Adnp, Wdr90, Hlf, Wfs1, Ruvbl1, Ube2f, Map4, Angel1,
Slc29a4, Tmem222, Gm38396, Glo1, Snrpb2, Rpl24, Hydin, Ift22, Nup214, Ddx20, Afg3l2, Rpl6, Rpl35, Rnpc3, Rpl37, Rps29, Lmbr1, Nbr1, Brca1, Mecp2, Palb2, Dctn5, Ccdc57, Tomm70a, Slc4a7,
Rfxank, Ivd, Mef2bl, Borcs8, Tubgcp6, Slc35e1, Ckap2l, Api5, Zfp433, Gm32687, Flywch1, Slc30a6, Prdm9, Cox6b1, Copg2, Rps6, Nmnat1, Lzic, Smim8, Rps8, Mms22l, Cetn4, Bbs12, Rps20, Radil,
Alkbh7, Mtres1, Ints12, Gstcd, Coa6, Tecpr2, Lrrc49, Cinp, Ppwd1, Manf, Cenpk, Dnajc16, Ppip5k2, Gin1, Tma16, Ncoa2, Ncbp2, Far1, Ncbp2as2, Kif3b, Fh1, Cyld, Cdkn2d, Arih1, Actr6,
Wdfy1, Tpst2, Mphosph8, Wasl, Terf1, Osbpl9, Nfkbil1, Mettl1, Hexim2, Gle1, Eef1akmt3, Atp6v1g2, Zfp157, Pgap2, Nup98, Ndufb7, Tesk2, Rbm8a, Coq9, Ciapin1, Aasdh, Usp16, Golm2, Snrpd2, Qpctl,
Mfsd12, Rlf, Nip7, Eeig1, Cog8, Xpnpep3, Tfip11, St13, Rbm26, Hs3st3b1, Rplp0, Rpl12, Lrsam1, Ipo5, Erlin2, Nvl, Fanci, Psmd7, Dctn4, Atxn2l, Atp9b, Pdhb, Ints4, Ybx1, Rpl10a,
Ndufaf5, Esf1, Mbip, Incenp, Qtrt2, Emc7, Chordc1, Ccdc191, Snx1, Rab33b, Ppm1k, Nicn1, Mettl18, Dynlt1b, BC055324, Med23, Gtpbp4, Gm14288, Pigc, 4930558K02Rik, Tbc1d19, Zfand4, Scrib, Gm12258, Slc9a1,
Slc25a44, Mbtps1, Txnl4b, Nck1, Immp1l, Elp4, Dhx38, Amdhd2, Prpf8, Ccdc88a, Uhmk1, Psmd12, Ifngr1, Ddx41, Usp38, Snrpe, Snrpd1, Irf8, Gtf3c1, Katnip, Rrp9, Parp3, Fam222b, Spout1, Ipo9,
Gtf3c3, Gm14295, Ddx56, Birc5, Mfsd1, Mars2, Tmem39a, Foxk2, Foxj1, Fam219a, Dnai1, Rpl37a, Hspa4, Dffb, Cep104, Htra2, Dhrs13, 1700030J22Rik, Tnfaip1, Rnf166, Pdpk1, Ndufab1, Ift20, Ctu2, Ube2s,
Polq, Cpsf1, Wdr59, Utp3, Mapk8ip3, Zfp958, Ube2z, Cstf1, Aurka, Vps52, Tmem203, Slc35b1, Rps18, Rps12, Ndor1, Zfp33b, Ybey, Tcf3, Sort1, Riok1, Mettl14, Mcm3ap, Ddx39a, Cage1, Ift54,
Ugp2, Brpf3, Zc3h15, Pex3, Hspa8, Gins2, Atg16l1, Adat2, Prkcsh, Ppil3, Nif3l1, Lman2l, Denr, Odad3, Bms1, Sf3b3, Rfc5, Cog4, Atxn7l3, Vps29, Trp53rka, Stat3, Rad9b, Ggct, Tsga10,
Rbx1, Nuf2, Gosr1, Anks3, Dnaaf8, Setd3, Ccnk, Tbc1d10a, Ranbp2, Dennd10, Wdr27, Dnajc11, 1600012H06Rik, Zfp653, Yju2, Sf3b5, Gpatch8, Zfat, Rraga, Gtf3c4, Fam149b, Ecd, Ddx31, Igsf9, Taco1,
Psmc3ip, Nudc, Mims2, Capn10, Akap11, Srrt, Naa20, M6pr, Hycc1, Zfp41, Zdhhc5, Polr1d, Lnx2, Ireb2, Lmtk2, Usp5, Ctnnb1, Cdca3, Bub1, Zfp277, Tnks, Dock4, Cog3, Taok3, Rapgef1,
Naca, 4930453N24Rik, Smg7, Rps3, Rfesd, Nol11, Mrps17, Large1, Wdr45b, Wdr31, Rrs1, Trap1, Necap1, Exoc2, Dync2li1, Drosha, Cstf2t, 6030458C11Rik, Sipa1l2, Sdf2l1, Psmg3, Proser1, Nhlrc3, Gm13285, Tspan33,
Sec61g, Rbm34, Exosc6, Apmap, Ulk1, Thoc1, Tcp1, Mrpl18, Gm3667, Acox3, Rfc4, Cwc25, Tmem134, Tcea1, Stard3nl, Cnot10, Aip, Zdhhc13, Psmf1, Ap1ar, Akr1a1, Trim41, Rbm42, Lancl1, Hs6st1,
Ercc6l2, Cox5b, Srp19, Nme1, Map9, Hjurp, Edf1, A730008H23Rik, Rps19bp1, Ptcd2, Pold3, Mrps27, Cfap410, Snip1, Ncbp3, E2f3, Dnali1, Zswim1, Zfpl1, Stx16, Ncor2, Cdca5, Alg10, Tiprl, Nek2
